neurocranium
Danio rerio, FishEnrichr library Phenotype GeneRIF Predicted zscore

Set type: genes predicted for the term from their co-expression with genes already linked to it

Genes (81):
abcc6a, ackr3b, adgra2, adgrg6, ajuba, amotl2a, and2, angptl2b, arf1, boc, cdon, cemip2, creb3l2, ctnna1, dlx3b, dock1, dtnba, dusp6, efnb2b, ephb4b, fbn3, fgf3, fgfr1a, fgfr2, flncb,
foxc1a, foxc1b, fzd7a, fzd7b, gata5, gata6, gli2a, gli2b, gpc4, gsc, hapln1a, hes1, hey1, hmcn2, ism1, itga5, itga8, jam3b, jdp2b, kank2, kremen1, krt8, lama5, lamb1a, ltbp3,
mmp14a, mylk3, myo18ab, net1, nog1, pard6gb, pcdh18b, pdgfra, plod1a, plxnb2a.1, ppp2r3a, prdm5, rasl11b, rbm24a, rock2a, ror2, slit3, smad1, smo, sox5, sparc, spry4, sulf1, tgfb3, trpv4,
vap, vclb, wls, wnt5b, yap1, ybx1
